Regulator (lncRNA or gene): LINP1 (lncRNA in non-homologous end joining pathway 1)
Species: Homo sapiens
Database: LncTarD

Positively regulated targets (2):
- AKT1 (AKT serine/threonine kinase 1): Endometrial cancer, cell proliferation(+);cell invasion(+);cell migration(+); PMID 31486482
- PIK3CA (phosphatidylinositol-4,5-bisphosphate 3-kinase catalytic subunit alpha): Endometrial cancer, cell proliferation(+);cell invasion(+);cell migration(+); PMID 31486482

Negatively regulated targets (3):
- HNF4A (hepatocyte nuclear factor 4 alpha): Acute myeloid leukemia, AMPK/WNT5A signaling pathway(+); PMID 31325181
- KLF2 (KLF transcription factor 2): Cervical cancer, cell proliferation(-);apoptosis process(+); PMID 32348690
- PRSS8 (serine protease 8): Cervical cancer, cancer progression(+);cell proliferation(+);apoptosis process(-); PMID 32348690
